# MSapap

Organism: Caenorhabditis elegans
Source: Alliance of Genome Resources curated wild-type expression

embryonic cell

Genes expressed here (5):
- lag-2 (Protein lag-2): (Nematoda Life Stage, in situ reporter) PMID:9012530
- hlh-2 (Helix-loop-helix protein hlh-2): (Nematoda Life Stage, immunohistochemistry) PMID:9187144
- med-1 (GATA-type domain-containing protein): (Nematoda Life Stage, in situ reporter) PMID:11463373
- elt-6 (Transcription factor elt-6): (Nematoda Life Stage, in situ reporter) PMID:11532911
- egl-18 (Putative transcription factor egl-18): (Nematoda Life Stage, in situ reporter) PMID:11532911

Identifier: WBbt:0006475
Parent terms: is a embryonic cell
